# SNW1

Organism: Homo sapiens
Source: Enrichr library huMAP
Set type: proteins that physically interact with the named protein or belong to its complex
Resource: http://proteincomplexes.org/

Genes (17):
AQR, CCDC12, CDC5L, CLASRP, DHX8, EFTUD2, ISY1, PPIE, PPM1G, PRPF19, PRPF8, RAB43, RBM25, SF3A1, SLU7, SNRPD2, XAB2
